cobalt ion binding
Aspergillus nidulans FGSC A4, Gene Ontology annotations

Binding to a cobalt ion (Co2+).

Identifier: GO:0050897
Synonyms: Co ion binding; cobalt binding
Parent terms: is a transition metal ion binding
Aspect: molecular function
Evidence codes: IBA biological aspect of ancestor

Genes annotated directly (1):
- ANIA_00042 (putative CorA family metal ion transporter): enables, IBA
